Organism: Pseudomonas aeruginosa PAO1
Source: Gene Ontology annotations
Aspect: molecular function
Evidence codes: IEA electronic annotation

Genes annotated directly (1):
- murI: enables, IEA

Further genes annotated to more specific terms (6):
PA2683, dadX, PA1268, dapF, PA1255, alr

GO term: amino-acid racemase activity
Catalysis of the reaction: an L-amino acid = a D-amino acid.
Identifier: GO:0047661
Parent terms: is a racemase and epimerase activity, acting on amino acids and derivatives
Child terms with annotated genes: alanine racemase activity (2); diaminopimelate epimerase activity (1); glutamate racemase activity (1); serine racemase activity (1); 4-hydroxyproline epimerase activity (2)
